# CST6 (Cst6p)

Organism: Saccharomyces cerevisiae
Source: TFLink, small- and large-scale evidence

Targets (2526):
RPA190, PRE9, GCN3, RPS18A, FLX1, ISU2, IPP1, HXT9, AFR1, VPH1, GCR2, SMC6, YME2, RAD2, RPL42B, RTN1, HCR1, PLB1, MIC12, IOC2, FTR1, VMA7, NIP100, NMA1, KEL3,
ARG8, GSM1, ATG27, PKP1, DCI1, HDA3, GAD1, YRM1, PRM8, MRX12, CCS1, DSK2, CRP1, UBI4, HPT1, ADE17, KRE33, TY2A-OR1, NOC3, PHB2, GPG1, TMA17, POP7, ZRT3, RPS16B,
CMC2, RTF1, SYG1, ATG34, CTT1, MVP1, TRM5, TY2A-GR2, TBF1, LEU1, DNF3, SML1, HIS4, RKM1, NAM9, RPL22A, OST4, IMD2, BDH1, PFF1, CUE3, CDC40, AIM34, GOR1, HOF1,
RPL19B, CTS1, RPS23A, BNA1, NIP7, DXO1, VPS74, HOR7, VMA8, HFA1, YPC1, AFT2, RPL36A, GOS1, TPS2, TY1A-ML1, MNN11, NSE3, SEC63, ARA1, TPS3, ERG1, GID7, NUP60, POL4,
STF2, TFC6, JAC1, RPA49, SSD1, RRN10, SPG5, SPO7, MAK3, TSA1, ARV1, LYS4, DOT1, SEC28, RPS14B, MUK1, DCW1, POL1, COX19, ISU1, RPS27A, COG8, CAK1, CIS1, LSP1,
TCM62, DCS2, GRX1, FBA1, TPO2, SWH1, SAM35, ERV29, REG2, GNT1, POX1, DIA1, RPS27B, SAP155, SDH7, VHR2, BOL2, LAP2, SSB1, SPS22, BDS1, RPI1, SGT1, ICE2, ATP15,
NPT1, TMA19, YRF1-4, MRT4, MIT1, RPS0B, TY1A-DR5, IES4, TRM1, TOM71, FRE3, HOM2, ALO1, PPZ1, MNS1, GDI1, GUK1, AIM20, MTD1, TFC4, MTR10, MDJ1, EMC3, LTV1, PPT1,
RPL39, COS4, ARO10, PUF4, YEF1, CHD1, KXD1, RPC10, ABF2, TSC10, PDX1, ERG27, TRM11, NSA1, NIT3, COX7, TY1A-ER1, HMX1, AIM41, ELO2, SSF2, ALY2, YAP1, LSM8, RRP46,
TOS2, TY3A-G, VTC4, TRS20, MGM1, SHE1, UFE1, SLC1, TRM112, NOP7, SEN34, VMA21, ARG1, RPS0A, VPS70, TOS6, ACH1, CTF13, SMX3, ENB1, CGI121, HOM3, TIM13, STU2, SCS2,
PET130, TY1B-DR3, MRPL6, POF1, GRE2, YKE4, RFU1, PRP18, PCL5, MAL11, TGL3, RPL30, TMA22, PRC1, YIP1, MET12, GFD1, YLF2, MSG5, RPS29B, TSR3, GUS1, ECM4, PRO2, BDH2,
YHM2, YPK9, PRE3, NAT5, CCL1, SWD3, BBC1, LAM5, CHA1, MAL13, RPL43B, COQ2, ADH3, YRF1-2, TAP42, APT1, MRPL37, UBC12, RPL27A, TRM7, KIN4, SOP4, HHY1, SEC1, ARO7,
SSB2, FSH1, PUS7, RIM21, HSP33, DRS1, SPT8, SCW4, STS1, BEM4, YPT7, ATX1, MYO4, NRT1, HOT1, CLB6, SAP30, ECM7, BZZ1, GOT1, NPP1, ACO1, SKP1, HMF1, NIT1,
TYS1, RPL1B, RPF2, SCW11, PLP1, STU1, ATG39, SWP1, HKR1, MRPL25, ASA1, RPN12, PRO3, MRPS17, AGE2, ECM12, ILV5, TAF3, VPS64, REC114, NCS2, ECI1, ILV6, ENA2, RPS19A,
HSP104, RPN6, MCM10, RDL2, KEL2, VRG4, IES2, LAS1, IQG1, VPS54, RPL11B, ECM13, PEX28, OAC1, CAB4, TIP20, RPL17B, YPK3, DIP5, RPL4B, TVP15, STT3, GIM5, AAP1, DFG10,
ROT2, VBA3, MRP49, ERV14, RRT14, PEX15, TOP2, FDH1, RPN1, TAF6, TRP2, RPT1, RPL26A, RPF1, ERC1, ASN1, LEE1, APC9, SPC29, RIX1, PSF2, RNR2, ISW2, SOK2, MBA1,
CBR1, SOD2, EXO1, MRPS12, SMD2, AVT3, COA1, EPS1, PRD1, GYP6, PAM16, DPH5, MSS116, AIR2, GCN1, TY1B-GR3, FYV7, CPR3, TY1A-GR3, PFA4, TY3B-G, LSC2, RVB1, SER33, SNO1,
TDH3, FES1, EAP1, HSP31, FRE4, PCM1, HAL9, MAG1, RPS8B, CWP2, ADH2, PSR1, AVT1, BUD31, CUP1-1, GNA1, YHC1, YOP1, SVP26, ECM23, BXI1, HUT1, GPT2, YIH1, TY1A-LR3,
YPT10, UTP13, NAR1, AMS1, MRPS18, ATR1, RPN11, RTC3, PMP3, ULP1, OPY1, NHX1, AAD6, GAT2, TAF10, PEX34, SUC2, AUR1, RFX1, ERG20, EFM3, RPN9, UTP15, MPC2, TDA9,
MUD2, ESF1, SCP160, GAL2, GRX3, LAG1, RPL34A, VPS21, ADR1, MEH1, RPL15A, PIC2, IMG2, RRT8, TY1A-DR3, ATP19, UBP11, FRE7, APM3, ALD4, GSC2, SPO24, ADH6, MEC3, SEC15,
BUL2, NOP15, DBP8, CPR4, SYF1, ULI1, INA22, RPL3, FLO5, STR3, HSP32, RBL2, XYL2, ULA1, SPO16, TPI1, IES6, TEF4, ATF2, GAL10, CSE1, YRF1-1, ARO4, MAL33, SCC4,
PTP1, MET1, RIB4, MKT1, HAP4, DPP1, SEC9, GIS2, MAC1, MAP2, RPL9B, RUB1, ALF1, SEN1, UBP5, MEF2, RSM18, EMC6, RNH70, IPL1, GUA1, CYC1, AHC1, PFK2, SHS1,
HXK1, LYS12, DIG1, GAR1, CAF40, MCA1, PRM6, MRPL9, TEF1, ANP1, VIP1, NCA3, URN1, PXA2, SAL1, SSN2, TOM22, PKH1, LOH1, GPI1, PHM8, NDE1, VTC2, DUT1, DAT1,
ADE12, RIM101, FMP16, MPH3, SUB2, ADI1, MEC1, DPH1, SAP4, MRX9, DBF2, FMP23, NUC1, NAT2, ITR1, PRI1, GAS3, TY5A, HBT1, RPS9B, FAR3, LAA1, CKS1, COX5B, TMA10,
DAK1, VPS71, RCM1, PAU12, CCT7, CLN2, SST2, PDR5, FUI1, SES1, TAF12, GIR2, VPS3, SBA1, LSM2, RPC17, TIF35, PAM17, KAR9, UPF3, AGP3, BIO3, YSW1, LSB1, RPL18B,
NRP1, SNC2, GGC1, OLE1, UNG1, GDT1, MGM101, ANB1, RPS9A, HYP2, HOS3, UBP7, WSC3, TRM9, ERD2, SCM4, RPL13A, RPS7B, GSP1, PYC1, OSH2, MFA2, DNL4, TIM23, SHM2,
SPH1, HIR1, RTR2, OSH6, PTI1, THI12, INO2, URA6, RAD53, LEU2, FIG2, NTH1, SED1, FMP45, SSQ1, HIP1, DCS1, TNA1, NOP56, TKL2, FRT2, COS1, TRX1, TAF13, UPS2,
ELP4, PUT4, GSY2, MNN9, MNL1, CAF20, PRY3, RPL28, RPS20, PUB1, HAC1, RPL10, DSE2, UBR1, CDC36, BMT5, RSM19, TY1A-NL1, SKG6, PKH3, RPS1B, TIM44, ATG19, RPS3, FCY1,
ACO2, ENO2, PPT2, VMA1, SPE2, BUD7, HTS1, GCD6, SCW10, MAD2, HMLALPHA1, RPS2, ADK1, SKN7, TVP38, GRE1, CSG2, BUD5, ELO3, TAF1, NPR1, PHO89, RHO3, CUS1, RPL21B,
DBP2, SGS1, MOB1, NSA2, STB1, TAT1, AGX1, MIX23, DDC1, ADE2, COS8, EXG1, HTZ1, MRP10, THG1, YSH1, KRE29, MTC4, BAP2, FDC1, TY1A-DR2, YJU2, CRR1, TIR1, RGA2,
RIA1, BFA1, RPB10, UAF30, CUZ1, SPO12, EST2, SLK19, AGE1, AGP1, SDL1, ABZ2, DOT5, SLN1, TIF3, ATG5, ALG8, FZO1, WRS1, VMA11, XRS2, MFM1, RPL18A, MCH1, PEP3,
RAD3, MMF1, FLO11, PHM7, CDC25, ASP3-3, CHO1, BRE1, HRI1, NIP1, TIR2, TBS1, SNO4, KAP122, TIM21, ERV15, THO1, GRE3, MNN2, FOL2, SUT2, MID2, BUD13, TY4B-P, RPS13,
FRE1, AYT1, NUP170, ANT1, KAR5, EMC4, YAT2, RDH54, DCD1, CBF5, YIM1, PMT4, DYS1, APD1, ETR1, PSR2, STD1, UGA3, RPS19B, SFH5, SPB1, CEX1, RRP45, THI73, MTG1,
ALT1, SRL2, RSA4, TFB3, SUR7, GCY1, URA1, AIM3, SOF1, SPO71, MPT5, RPC31, EKI1, RAX2, BRE4, UIP4, VPS16, SRP14, HTB2, SGA1, RPS22A, PHO91, ZRC1, DED1, ILV1,
PAC11, RBG2, SAM3, PBI2, PMC1, SUR1, ERV25, VID22, IFM1, GFA1, FPR3, SYM1, PKH2, LYS9, FEX2, ATG8, SEC13, ALB1, CDC14, PDS5, DOS2, MEP1, ADH1, POR1, DSS1,
PDE2, MIC60, SOL3, RTT103, MRPL38, BOP3, APL3, BUD2, DDR48, BNA2, TRR1, YMC1, DHR2, NOP10, ORC1, IRC4, DMA1, SFA1, MLC1, MRP21, PBP1, ARP2, TGS1, MTR3, HCA4,
AXL2, ECM11, LOA1, GDS1, IRC16, CDC60, PTC3, CIN5, EMC5, DAP1, AVL9, STE2, RPC37, NSP1, GDH3, ZUO1, ORC6, YPQ1, TY2A-OR2, PRP31, CBS1, YHI9, IBA57, LAC1, PHO84,
ACT1, SFP1, ADH5, RPS21A, GPD1, SSH1, SPO1, EMP24, STB2, MRPL24, FAA3, ENT1, HMO1, SGN1, GPX2, CGR1, HDA2, CWH41, PSD2, EFT1, RRN11, UBC8, SWD2, CPA2, SRO9,
TY2A-F, SDS24, RAS2, PET18, MEK1, UTP18, PKP2, SIM1, ZIP2, GCV3, YIP4, AIM45, LSC1, YTM1, BSC1, VMA13, RRP17, HTA2, PAN6, IDI1, TFC8, RNA1, PSY2, EPT1, CCW14,
PCP1, RPB9, TIM17, RPL7A, OPT1, HXT2, RPL2A, HXT5, SPO23, ICL1, UTR4, HMG1, QDR2, SRP72, MRS3, ARE1, CCT5, TY2A-DR2, MLS1, PRM5, LGE1, ATF1, ASP3-2, PDR1, CRH1,
NTH2, GPI18, INO4, SUN4, CLF1, PRM4, SSN8, RRP42, HAM1, SHH4, XDJ1, YMD8, GIP1, TDH2, SEC66, RAD14, RPL29, KIN3, ASI1, BLS1, MRPL35, HUL4, GID8, GCN20, RPL9A,
NUP157, ADE8, TRI1, BUD28, EGD2, FAS1, ATG7, ATP25, UBC4, YAP5, IMG1, MAK16, LCB1, VTI1, MMP1, IMA2, RPL27B, CIS3, RMD1, MET6, MET18, RPL35B, MRP8, SEC24, NAM7,
PRM2, CCT2, OXA1, ECM2, CRG1, SWC5, IBD2, VPS53, MAK5, ILV3, RPL12B, SUI1, ARL1, SVS1, THI11, PRB1, TY2A-DR3, RPL21A, SPT2, CUS2, AUA1, RHO5, MIC26, COX12, SDT1,
TY1A-MR2, UTP22, FMP40, NTF2, GLO1, ALD3, SCO2, LCP5, CPR8, YSC84, AIM10, TRM8, ACB1, TPO3, CHK1, ZTA1, RPA135, CRN1, RPL15B, MRPS5, RPP1A, PMA1, RVB2, HIM1, ALD6,
IZH4, ROM1, APA2, PRM15, TEC1, GPX1, MF(ALPHA)1, TY1A-A, EEB1, JIP4, PUT1, SDH1, SUI2, ADY4, MST28, HHT1, LAS21, KTR3, PFD1, SUA5, RTG1, DCV1, PDI1, DIF1, PER1,
SOL4, MVD1, RRB1, TY1B-DR5, ERG28, SLX8, FCY22, CIT1, CMK1, CLU1, SEC61, RML2, COF1, SRL1, ASP1, CDC37, PEX19, CST6, SSN3, CDC39, FUS2, POP5, RPL22B, RRP4, CDC31,
FAB1, NDC1, CWC27, RSC58, HYM1, MSB2, TPK1, PAB1, TAO3, CMP2, IRA2, RPS8A, YPT1, HMRA2, SNZ1, MDM35, RNA14, VMA6, BAS1, SNU13, RPS11A, SSL2, ALT2, RED1, PHO3,
ATP22, LNP1, MYO1, GLC3, MPH2, IMP3, NDJ1, SAM4, MRX4, MSR1, CCW12, RPL31B, FAA4, RFA2, CTF19, ADE3, EXG2, MCK1, TOA2, PDC5, RKR1, RIM8, PET112, YPS7, HTA1,
RPS6A, ICY1, PFK26, MIX14, IFH1, SEM1, UGA2, UTR5, ORM2, UTP6, SEC27, COQ1, PIR1, RPL34B, SIT1, DUS4, DSE4, REB1, GLT1, LSB5, PHO8, HRB1, PRS2, PRP22, GDH2,
ASF2, TOM1, LDS1, CPA1, SWP82, COA4, PEX32, MRPL1, STE11, OYE3, YPT6, TY1A-NL2, CST9, ACS2, SGT2, SGF73, GIC1, RMI1, STE50, CUE5, CDC11, NNK1, FCF2, STE7, NUF2,
RPL25, CYT2, PTC4, COG2, QCR6, VHR1, AAT2, BIR1, TDA7, LYS21, SSK2, GAS2, MSS51, VPS34, EFM1, RPL43A, IDP3, DIA2, PAT1, STE23, YIP3, ODC1, MATALPHA1, UTP9, REC107,
LSM3, MRN1, SWE1, ELO1, SVF1, SNZ2, RNQ1, LYP1, LCB5, CDC1, STN1, HPF1, RNR1, RTT102, LDS2, ADH7, RPL4A, GPN3, SPR3, POP1, KNS1, SNA2, VPH2, CDA2, PGM2,
MATALPHA2, UME1, BGL2, PRP9, DED81, RNT1, BFR1, ADE6, SQT1, ZPS1, YCK2, HXT6, NEW1, AIM9, MPH1, TFG1, GLK1, PER33, TY1A-LR4, COG3, KOG1, HHF1, HIS2, GTR2, BOP2,
SSZ1, ARO80, EFB1, ECM9, FUR1, BAT1, ATG38, UBP15, NOP1, USB1, ADD66, ECM18, USV1, API2, CCT4, OTU2, RLP24, TPN1, TOS1, LYS1, ADH4, LEM3, PDR3, MUM3, KAR2,
HEM2, CCT3, MRC1, RPL13B, COQ5, SHE3, CKB1, SDH4, PAN3, VPS72, PCI8, PRY1, MGA2, CWC15, MSH3, SPO21, GAS1, RPS6B, HUA2, TOM40, ROY1, UBA1, MRH4, YKU80, UTP25,
FSF1, SPE3, PDB1, RPS12, PET191, ARF1, RFT1, RSM7, AEP2, IMD3, NOB1, MED6, RPL11A, SUL2, PFK1, EXO84, SLD2, CSR1, UTH1, STI1, TYW1, MRPL40, YAH1, GDH1, RRN6,
EDC3, COX5A, MKS1, RER2, ELF1, AHC2, ATG2, VMA3, SRB7, PCL7, NAT1, TAL1, ITC1, RTA1, DSF2, TIR3, SIS2, MRP7, SHO1, IGD1, GCN2, TY1B-GR2, HSP60, COR1, PKR1,
CSN9, DUR3, DPH2, MDY2, MRPL10, RPR2, GAS5, ERG26, TUB2, ATG41, BAT2, ESL1, CYT1, FZF1, TDH1, MDM20, BRX1, MAE1, MRPL50, MSC2, MRP20, MCM7, RPS23B, EGD1, ASP3-1,
AIM26, HPM1, DPL1, TPK3, GCD14, FMP42, FPR4, PHO90, SIP5, SET5, SMC4, FMP46, RRD1, WSC2, SET1, ATX2, GPM1, TY1A-GR2, RVS161, MRP1, IGO2, LRO1, VTH2, LIP5, URB2,
MRPS16, PGM1, FET3, RPP2A, DMC1, ATP3, TCA17, MDG1, VCX1, SNL1, ENV9, DFG16, RPB8, TY1B-LR3, IKI3, PRX1, PFA3, MSP1, BUB3, ZRT1, REH1, IRC18, SAR1, CRF1, TUB1,
SOG2, ERG10, APQ12, STF1, ATG32, ARP5, APL6, DBP1, YKU70, PXR1, OPI3, MNN1, MNN10, CMD1, SPL2, TYR1, TY1B-OL, NNF2, GLN1, GIP3, CHL4, CIT2, GDB1, TFA1, PMT1,
PMU1, EUC1, SHE9, APA1, BAR1, RAD4, VOA1, CDC42, UGO1, ERV46, DIP2, TPA1, HXT1, RRP7, GAP1, MES1, PRS5, RAD23, HIS6, PTA1, DYN3, CLG1, MRP4, LRE1, YMR1,
SPT4, GPM2, MIC19, FSH2, TRL1, RTS3, PRO1, RAD1, TIF5, EFM5, SSO1, PUP2, YPR1, YEF3, RRT1, HEK2, HSP26, RPA12, CTH1, SEO1, VTC3, COS6, KRR1, RDL1, CSI2,
DDR2, ASN2, SSE1, TY2B-DR3, RIM1, MSN1, SFT2, LYS5, TIF4631, TIM12, TPC1, PGA3, THR4, PWP2, ARG3, MDH3, PRE4, YVH1, RPL14B, RPT4, ITR2, GAA1, SIF2, CTR86, SBP1,
CTK2, ENO1, SHP1, PMA2, SEN54, GPH1, PHS1, PRE10, HSP12, RPS1A, SUM1, SPS18, PMD1, DSS4, MTO1, AVT7, CUP1-2, RRN3, JHD1, OYE2, PRK1, TGL1, BUD16, PET117, TY1B-MR2,
CCW22, PHM6, ZEO1, RPL32, VBA4, RCR1, PRP38, DBP3, ATG17, UIP5, RPL37B, ACM1, SMM1, RBD2, EMC1, RPL6A, JIP3, TRM2, RPL8A, EMP65, FAS2, VID28, FAA1, SKG3, GLE2,
ARN2, ROG3, HSM3, TY1B-LR1, YAP1801, SCL1, ILS1, RPP1, DIG2, PCK1, CYB2, TRK2, BBP1, VMA2, TEP1, CDC19, RPS28B, RRP43, IRC15, SYO1, YEA6, MND1, TRM13, RPS30A, IRC6,
NOP12, RPP1B, RPL8B, MCR1, POP4, MRPS8, TUM1, KRE5, HXK2, MSN2, UBA4, NCL1, PAU14, RPL12A, MRPL8, RFC5, DIM1, RSM27, YHB1, RPS31, RPL42A, RPL14A, SND2, RPN2, ERG11,
LEU4, RIF2, SET6, MDM10, ERP6, AGP2, ATP18, KIP2, AIM32, MDM12, MTC1, MSC1, SNG1, BOI1, SSE2, CLD1, MBR1, SND3, CBP3, ATG11, STE14, CSH1, KAP123, URA4, MUP3,
PIF1, ERG24, HXT15, ESC8, OSW1, CTP1, GUT2, MED2, BIK1, RPT3, MKK1, SSA2, BUR6, RGI1, CYS4, SUI3, TRP4, AIM14, UBC6, HMS1, AIM17, YTP1, AMN1, MEI5, TPS1,
RXT2, TOS4, RSR1, ARA2, ALG6, PLC1, RPS26A, RCL1, SMC5, MCD1, EMW1, RRT5, EHT1, HOL1, HXT7, DIC1, NDI1, GUP2, GPP2, SPS100, THR1, OST1, CDC10, ARD1, TFB1,
TY1B-H, RPS24B, MSO1, CHS1, NSR1, PRE8, XBP1, MRX10, THI5, ERG9, RPL31A, SRY1, PET20, TY1A-JR1, YBT1, DPS1, OM45, BOL3, OST3, PAU3, SPO20, RPS25A, GCV2, NAB6, YRO2,
GCD1, VPS73, SFC1, MDL2, UTP8, RPL24B, CEM1, TY2A-LR1, FAF1, VHS3, NUP57, MRP17, IMA1, TAH1, YFH7, TY2B-DR1, RTS2, PGI1, POT1, HEM4, RSC2, AAT1, SSC1, SPG4, HIS7,
TY1B-ML1, CAB2, IDH1, TGL4, PDC6, CCT6, MCM3, ATG3, TDA6, RPL23A, MZM1, MRPL3, YRA2, GPM3, RPL36B, LSM7, EMP47, APE1, ATP5, TY1B-JR1, TIF34, CAJ1, GCD7, CFT2, UBX6,
ERG4, FMC1, ATP23, PHO5, PRE7, SDS3, HTB1, NAS2, SEI1, FRQ1, OM14, APE3, FIG4, MPS3, NCP1, RBG1, UGA1, SRP101, PLB2, ECM22, PPH21, NDL1, ULS1, SUP45, KAP114,
GET1, SKG1, RPL41B, RNH202, RPL1A, XPT1, TMA7, GPI8, DPB2, MED8, ORT1, ADE4, SCT1, WHI5, YFT2, GRS1, TPD3, PET127, NEJ1, BRN1, TAF7, PIN4, RAD10, ALD5, YDJ1,
TIM8, DIT1, GRR1, MRE11, PEP4, ICS2, EOS1, LHP1, STE24, PAN2, RNY1, TAT2, SAF1, DBP6, YUH1, ACS1, SPT20, NGL3, RPC40, TY1A-BR, SSH4, GAC1, RAD6, AAC3, RPN10,
TFS1, STM1, SNF5, BPL1, SWD1, RPS5, TIM10, IXR1, PRP19, PCT1, MRPS9, YGP1, PEX27, EMG1, SSU1, SPT15, PRP43, LIA1, RTK1, EMP70, PRR1, ZPR1, RKI1, IRC19, SFG1,
PMP2, PRS1, SNU66, AVT4, FRS1, CBT1, DAS2, MET4, CTR2, PTC7, PTR2, NDE2, ELP6, PPX1, NNF1, PRE5, AST2, CAF16, MSN4, PMT5, QRI5, GSF2, SOR1, SAN1, RPB4,
FCY21, TRX3, GCN4, MDL1, RAD30, NIC96, FMP33, SGO1, RPL20B, SRP102, ACL4, RPS30B, CHS7, FRM2, SMX2, DSE1, RPS29A, HAL1, MCM4, PAD1, HMT1, GLY1, CKA2, AGA2, RPP0,
POL3, MRK1, KTI12, PWP1, NNT1, SYS1, HSP82, IZH2, MSS1, SEC22, HEM12, APT2, RPL40A, TVP18, RPL38, ECM38, LHS1, ASK10, SDH5, MPC3, RRI2, RPS18B, LCB3, CDC33, ACF4,
BSC6, ECM33, PRT1, POM152, SMF3, ETT1, RIM2, RPL37A, MET2, THI7, RAD26, CLA4, RPL24A, MOT2, NCB2, RPL16A, HIS3, VAS1, TAN1, FKS1, PNG1, BDF2, HGH1, MTF2, BST1,
CCR4, RPL23B, SCY1, MTC7, TAF2, YSY6, PMI40, BCS1, RPN13, UTP21, SKS1, SPF1, MAP1, NMD5, QCR10, LOT6, NBA1, CNS1, FMP48, PEX25, SRP21, PEX31, POP6, PRY2, ERG3,
TIF4632, SLX5, CBF2, DDI1, PRM9, TCP1, XRN1, ALG7, CAM1, SHE2, HOT13, TAH11, RPS15, TRP5, OCT1, MRPL39, RPB7, GPB1, TOM6, SAD1, CHS2, VPS35, PRS3, MAS1, PAI3,
RMT2, HIS5, COX17, COP1, MSD1, HXT3, ALP1, LRP1, TUB4, YET2, LST4, RGS2, APN2, RKM4, PDR12, SWI1, EBP2, RAM2, MTQ1, SEC62, CTF18, KAR4, AFG1, ILV2, GTS1,
YCT1, THO2, BNA3, SNP1, TLG2, PRS4, KAP95, RPL16B, RPS26B, GON7, ACP1, SAM1, SAC6, ADE13, COX20, ESA1, RPL40B, SRD1, SEC10, OCA6, PGK1, CBP6, GDE1, CKA1, FIP1,
HXT11, NCS6, UBP16, MSH6, MPP6, GSH1, AAC1, CBF1, GCV1, PET123, EDC2, RPA34, PHO12, EGT2, AYR1, GPP1, HO, CYR1, QNS1, WSC4, HSP150, INM1, TIM22, RPL33A, MRPL16,
MSC3, RET3, ECL1, KSS1, PAN5, MIA40, YTA6, DBR1, NOP6, RMR1, PAC1, WWM1, MAK11, RSC9, RPL17A, YET3, ARF2, ECM8, CDC5, SOV1, ORM1, ACC1, IPT1, TSL1, VAC8,
ASF1, RPB11, VPS75, FRS2, PMT3, RPS4A, YNG1, YCK3, VMA22, MAK31, ERG13, YRR1, RPS14A, MRPL27, AGA1, NTC20, PFK27, FAR11, YRF1-7, PCH2, TIF6, TUP1, SPI1, FKH2, RLF2,
VBA2, CCC1, LSM6, EST1, FCF1, ILM1, RSN1, CYS3, RPS25B, IRC7, KRE6, VAN1, UTP10, SHH3, VPS13, GPI16, ADE5, CTI6, COY1, RCK1, PMT6, UBP13, MFA1, HIS1, HXT4,
OSW7, TOF1, ATP2, RUD3, RPS4B, GAB1, BMH2, SEC53, RNR4, QCR8, THS1, MAL32, TYE7, CSR2, ADY2, ALG3, TAF11, MTR2, RPL35A, GIP2, SNF12, TMS1, DUG1, SEC59, YFH1,
ALA1, MAD1, RPL7B, MRPL31, RRP1, YAR1, VMR1, TPK2, PUS1, MPP10, AIM25, ENP1, PRE6, NOG1, HSH155, ASG1, MTH1, ALD2, IAH1, AIM33, ECO1, RMD5, GDA1, TUB3, ZRT2,
MRPL32, PTK1, CCT8, TFG2, FOX2, MDS3, URH1, KES1, MTQ2, GEP4, ATP20, ARB1, ORC2, ADE1, ARC19, MLH3, SIR1, ERB1, GIC2, PHO86, MGR2, SEC11, TRX2, STO1, HCH1,
MED11, TSR4, CKI1, SRP40, RPL2B, ICL2, GET3, RPC25, MIP1, URA10, RPE1, YEL1, SIR4, TSC13, MXR1, URM1, NAP1, TEL1, RPS21B, NUS1, COX16, ENP2, CSM3, ECM5, LSM12,
GEP3, END3, TMA23, RRN9, RPS11B, HOM6, SHM1, LAM4, TIM11, HAP1, DEP1, NCE103, LSB3, DIB1, VAM7, CDC28, SEC14, DLT1, RPS10A, SKI7, SUL1, MSF1, FCY2, HMRA1, RRP40,
SAW1, MTC6, PEX6, TED1, GGA1, YAP6, ECM1, ASC1, RRP14, ALK1, SKI2, BNI5, SRM1, CLN3, OCH1, OCA5, BNA5, ROX1, HSC82, LSM5, ACE2, NPC2, TYW3, TY2A-C, RRM3,
ASP3-4, MCM1, YHK8, XKS1, NMD3, THI22, SPS1, RPP2B, RPS22B, YRF1-6, ECM21, GLR1, YPT31, HRT3, ALG14, GTT3, FRE2, YIF1, REV1, BUD21, SAH1, NHP10, FUS1, DBP7, YSC83,
PAC10, NOP19, ESS1, RPL5, PHO11, OST6, RPL26B, URA5, RPL20A, INO1, SNU114, VHT1, NRG1, ATG1, YMC2, SWR1, RTC6, TY1B-JR2, IMH1, DIS3, GND1, SPT14, TY1A-DR1, SSP2, CMC1,
LIP2, DYN2, EMP46, RRT2, CLN1, GCD11, TY1A-JR2, KTR7, NUG1, WAR1, ATO2, TAD1, BFR2, PET111, HVG1, ISR1, TKL1, HSP42, ARL3, PDC1, GYP5, RPS17A, SEC26, MRH1, VPS63,
NUP53, RRN5, CNA1, PHB1, HEH2, TCD2, BNA4, SKI6, BUD19, VMA5, NPL6, DAD1, NSG1, STB4, AHP1, TIP1, REX2, PSY4, HRP1, ICS3, LOC1, NHP6A, TFC3, PMS1, RPL19A,
ERG2, TRM44, TIF1, CDC13, RGC1, HEL2, BIO5, IML1, ERG6, ROK1, COX10, ERV41, MET22, UTP30, RPL33B, GPI17, HMS2, NUP100, IMD4, ARC1, HXT14, TOM5, ATG33, IRC20, SIP18,
GET2, FLO10, PCL6, CEF1, ERR2, RPL6B, NOP58, ERG25, BLM10, ATP8, NQM1, PHD1, VID24, IRC8, TSA2, FRD1, PEX7, GPI2, ALG1, GIN4, EAF7, RPT6, IDP2, PTC5, HXT17,
COQ10
